# PMC5840266-41598 2018 22384 MOESM14 ESM.xlsx-Down-regulated-Gene Names

Organism: Homo sapiens
Source: Enrichr library Rummagene signatures
Set type: gene sets mined from supplementary tables of open-access papers
Resource: https://rummagene.com/

Labelled down (534):
MSH6 SRSF5 PITPNB PYCR2 INTS3 FSTL1 FIP1L1 PFKP UBAP2 SALL2 SRRM2 ACTR3 MRPL41 TATDN1 MVD LRWD1 DDX46 YWHAQ ATP1B3 PNPT1 ARID2 AGFG1 NUP153 VTA1 SGTA
PTPN11 ANAPC7 LIN28A DLST AGO2 NIF3L1 FSD1 ESF1 CAPG SRM RPS19 S100A13 UBE3A FAHD2B BID ATP6V1C1 ISOC1 ZMYM2 PAICS SEC23IP RANBP1 CDV3 EIF3K ORC2 ANXA11
NUMA1 PSMG1 NUDCD1 COXFA4 ZCCHC8 FAU NPC2 TOMM22 CTPS1 ZC3H15 LIMA1 GGCT AIMP2 ALPL SRSF2 NXN YBX1 CTR9 DBNL GMPS TJP1 HK1 GCSH GALE PPM1B
POP1 DBN1 DPF2 CECR2 EBNA1BP2 NUCLEOLIN PDCD5 PA2G4 LANCL1 PSPC1 QDPR HMGB3 MRPL23 UBQLN4 GNPNAT1 GFUS ALDOC HNRNPR SF3B5 UBA2 CALB1 PRPF31 NIP7 DDI2 ATAD3A
COX7A2P2 MORF4L1 NCBP1 BYSL DNAJB6 METTL1 POLD2 PTMA FABP5 KDM3B AHCY PBRM1 PRPSAP2 RPA2 SF3A3 HDAC1 EIF6 RNPEP PTRH2 NUDT21 RNASEH2A USO1 LAMTOR1 SMC2 USP48
GPX4 PRXL2A MSH2 SUGP2 PLEC PDK3 DAP3 FNBP1L RPL29 RBPMS2 POGZ HCFC1 CWF19L1 ESD CLTA TTN EXOSC10 HNRNPK AK3 RRM2B USP24 XRCC1 CS SRP14 SSU72
RCC2 POLE3 PLOD2 ANKZF1 TMPO APEX1 PRDX2 LGALS1 SFXN1 UBXN7 FABP3 SMNDC1 CAD SON PODXL CCAR1 PAFAH1B2 ABI2 PDLIM1 SHMT1 DHPS NOL11 GNB1 CAPN1 TRNT1
MRPS5 RANBP3 CSTF2 EXOSC5 SFRP2 NUP35 SLTM ERH GPX1 EIF2B2 CTBP2 MAP2K6 BAX OSBPL1A QTRT2 PNP AIMP1 SH3BGRL FEN1 HDHD2 ATP5F1D HDGFL2 EIF4H DRG2 GAR1
FUBP3 YJU2 ALDH3A2 EPN1 RRBP1 SAFB UTP3 AATF HSD17B4 MRFAP1L1 RPLP2 ALYREF HNRNPF CWC27 FAHD1 CAPZA2 LSM5 RAD50 ITGA6 LAMTOR5 MKI67 DBT CD2AP ARID1A NOL9
HNRNPU HMBS REXO2 MTCH2 SELENOF JPT1 RPS5 GATAD2A MRE11 CPSF6 ALDH16A1 WTAP TRIM71 ARID3B CROCC LYPLA2 PYCARD SART1 GTPBP1 ZMYND8 ARHGEF7 THOC3 SPIN1 RRS1 GPKOW
AKR7A3 NAXE UCHL3 UTP18 FBLN1 PPP1CC TPR HSPA2 POU5F1 NT5DC1 AK2 CCS BSG MTA2 RAD21 CYRIB PMEL SEC23A BDH2 ZNF281 RPL30 PTBP2 DUT MTPN VBP1
MRPS16 SMC3 NHP2 THY1 SRI XTBD1 STRBP PYGB UMPS PIN1 KDM1A ZMYM3 NUP50 RBM25 UBE2K SDHA PAIP1 CENPK MAPK14 SNX6 ISOC2 DAZAP1 COX7A2 TMED9 NOC4L
MAK16 NDRG3 SERPINB6 ZNF326 HSPA4 SCP2 MAGI1 DNM1L TIMM8A NOP16 NFYC MACROH2A2 FKBP5 MATR3 EXOSC3 CHERP MDH1 SERBP1 PIN4 HK2 GINS3 CNOT7 SSRP1 ARFIP1 HNRNPH2
PTPN12 MYL6 SORD EEF1B2 HYPK EIF2B1 NXF1 PLCB3 FUBP1 ILF3 BABAM2 GFPT2 MRPS18B LSM14B SF3B2 AKR7L GNL3 GEMIN5 APOBEC3F APOBEC3B TEX10 CD2BP2 HMGN1 IMPA2 ARHGAP1
SAP30BP DDX27 DPPA4 RCOR2 IVNS1ABP GOLPH3 TAGLN2 POLDIP3 PRXL2B PCCB ZNF207 PGM3 TSLIG3A LSM14A SFRP1 GSTZ1 COX7A2L CCAR2 PTBP3 AKR7A2 APOBEC3H CDK5RAP3 KYAT1 ATAD3C USP28
YTHDC2 ARMC1 PUF60 JUP CBL PDCD4 YWHAB TFIP11 DDX6 BMS1 NOB1 NAPA PARN NOP10 METAP1 KPNB1 GALK1 FLNB MPI THYN1 ACIN1 LASP1 NLE1 PRIM1 PFAS
NOLC1 NDUFA12 GDI2 CNPY3 ANP32B CDKN2AIP TRMT1 PGM2 AASDHPPT ALDH9A1 FIS1 PAK1 TAF10 HNRNPL ATP5PD PRRC1 BRD3 ADSL GLO1 PCBP2 DCAF7 SMARCB1 GID8 FABP5P3 TTC38
MRPS9 VAC14 GART NANS NAGLU CKB CARHSP1 PPM1G DERA XRN2 SMAP1 ACTN4 RNH1 PGK1 BANF1 PUS7 MCM3 ATAD3B XRCC4 MYL6B BPTF TRIM25 NAPRT PSIP1 CSTF2T
CCDC25 SNRPB2 ALDH7A1 UBA3 MRFAP1 RCOR1 CBS PPIF PTBP1 GNS PTGR2 CYB5R2 CTPS2 ACAD8 SEC13 MCM4 RPL23 APOBEC3G SAAL1 PANK4 PARK7 SUCLG1 DDX19B DTD1 TIA1
CDC5L RBP1 MRPS25 YARS2 PPIE UGDH KHDRBS3 ADA RNPS1 POU5F1B RPL27A CSNK1A1 TXNDC17 BRK1 NDUFA5 PPP4R2 GPD2 PIK3C2A LAMTOR2 RFC2 DNMT3A RBBP5 SLC25A4 RIF1 PYGL
CASP3 GYG1 MTAP SNRPC KHSRP RAE1 PPP3CA ELAC2 ADNP DFFA DHTKD1 IQGAP2 SYMPK SNRNP70 GATAD2B FAHD2A IGFBP2 GCA GSKIP ATP6V1A TIMM13 ANP32CP ANP32A SIN3A DCPS
CRYZ NIFK GTF2I TOMM34 HNRNPUL1 APOBEC3D BOP1 DSP RBM10

Study: PMC5840266
